Organism: Mus musculus
Source: Gene Ontology annotations
Aspect: molecular function
Evidence codes: IBA biological aspect of ancestor; IDA direct assay; IEA electronic annotation; IMP mutant phenotype; ISO sequence orthology; ISS sequence or structural similarity

Genes annotated directly (2):
- Impdh1: enables, IDA PMID:12944494; IDA PMID:31838626; IEA; IBA
- Impdh2: enables, IDA PMID:12944494; IDA (part of GMP biosynthetic process) PMID:12944494; IMP (part of 'de novo' XMP biosynthetic process) PMID:12944494; IMP PMID:12944494; 6 more

GO term: IMP dehydrogenase activity
Catalysis of the reaction: inosine 5'-phosphate + NAD+ + H2O = xanthosine 5'-phosphate + NADH + H+.
Identifier: GO:0003938
Parent terms: is a oxidoreductase activity, acting on the CH-OH group of donors, NAD or NADP as acceptor
